Lubs X-linked mental retardation syndrome
Homo sapiens, Enrichr library Rare Diseases AutoRIF Gene Lists

Set type: genes associated with a disease
Resource: https://amp.pharm.mssm.edu/geneshot/

Genes (16):
RELN, FOXG1, VIP, L1CAM, TG, CRP, FLNA, UBE3A, GDI1, MTOR, CDKL5, F2, KIT, IRAK1, MECP2, ZCCHC12
